GO term: learned vocalization behavior
Species: Mus musculus
Database: Gene Ontology annotations
Description: A vocalization behavior that is the result of learning.
Identifier: GO:0098583
Parent terms: is a vocalization behavior; is a learned vocalization behavior or vocal learning
Aspect: biological process
Evidence codes: IEA electronic annotation; ISO sequence orthology

Genes annotated directly (2):
- Neurog1 (neurogenin 1): involved in, IEA; ISO
- Tifab (TRAF-interacting protein with forkhead-associated domain, family member B): involved in, IEA; ISO
